microRNA set: mir-21
Organism: Sus scrofa
Source: miEAA, miRBase Family precursor

microRNAs (1):
- ssc-mir-21
